Set: PMC3136563__F12
Species: Homo sapiens
Database: Harmonizome dataset PFOCR Pathway Figure Associations 2024
Description: Working model for the role of USP4 in the negative regulation of TNFAlpha-induced TAK1 polyubiquitnation and NFKB activation (Pathway Figure Optical Character Recognition, )
Study: PMC3136563
Link: https://pfocr.wikipathways.org/figures/PMC3136563__F12.html
Set type: pathway
Association: protein-pathway associations extracted from figures in published literature
Measurement: association by literature curation

Genes (15):
TRAF2, TAB1, TAB3, USP11, USP21, TRADD, REL, USP15, CYLD, TAB2, RELA, USP4, TRAF5, IK, TNF
